Complement factor B (CFB)
Therapeutic Target Database, successful target

Gene: CFB
Synonyms: Properdin factor B; PBF2; Glycinerich beta glycoprotein; Glycine-rich beta glycoprotein; GBG; Complement factor B Bb fragment; C3/C5 convertase; BFD; BF
Class: Peptidase
EC number: EC 3.4.21.47
Function: Factor B which is part of the alternate pathway of the complement system is cleaved by factor D into 2 fragments: Ba and Bb. Bb, a serine protease, then combines with complement factor 3b to generate the C3 or C5 convertase. It has also been implicated in proliferation and differentiation of preactivated B-lymphocytes, rapid spreading of peripheral blood monocytes, stimulation of lymphocyte blastogenesis and lysis of erythrocytes. Ba inhibits the proliferation of preactivated B-lymphocytes.

Drugs by highest clinical status
Approved: Iptacopan
Phase 2: LPN023; RG6299
Phase 1: SAR443809
Discontinued in Phase 1: CAB-2 (inhibitor)
Investigative: TA-106; PMID19743866C51 (inhibitor); NM-9308
